MP_ABNORMAL_MALLEUS_MORPHOLOGY
Mus musculus, MSigDB 2026.2.Mm, Mammalian Phenotype Ontology

any structural anomaly of the largest of the three auditory ossicles, which resembles a club or hammer

Exact source: MP:0000029

Members (34):
Foxi3 Tnfrsf11b Chd7 Pitx1 Fgfr3 Otx2 Nkx3-2 Hoxa2 Pbx1 Foxc2 Prrx1 Gsc Tfap2a Ror2 Dlx5 Ednra Nog Scube3 Gdf6 Gas1 Tbx1 Emx2 Gata3 Kl Msx1
Six1 Fgfr1 Ece1 Tshz1 Dlx6 Isl1 Hmx1 Hoxa1 Eya1
